# SNCA

Organism: Homo sapiens
Source: miEAA, miRTarBase mature

microRNAs (4):
hsa-miR-153-3p, hsa-miR-34b-3p, hsa-miR-34c-5p, hsa-miR-7-5p
